Organism: Homo sapiens
Source: Harmonizome dataset COMPARTMENTS Text-mining Protein Localization Evidence Scores
Set type: cellular component
Association: protein-cellular component associations from automated text-mining of biomedical literature
Measurement: association by text-mining

Genes (36):
LPA ABCA1 APOA1 LCAT PLTP APOE APOA2 CETP ABCG1 SCARB1 APOB APOC1 CYP27A1 LIPG OSBPL8 LPL SPTLC1 APOM SPTLC2 SNTB1 GPIHBP1 LDLR SPINK5 IRF6 HDX
IGBP1 HDLBP PHEX SMPD1 MPO MSRA PON1 ABCG8 ACACA ADH5 APOC3

Gene set: discoidal high-density lipoprotein particle
A newly formed high-density lipoprotein particle; consists of a phospholipid bilayer surrounded by two or more APOA1 molecules. The discoidal HDL particle is formed when lipid-free or lipid-poor APOA1 acquires phospholipids and unesterified cholesterol from either cell membranes or triglyceride-rich lipoproteins (undergoing lipolysis by lipoprotein lipase). (Gene Ontology, GO_0034365)
